hrs
Homo sapiens, Harmonizome dataset GeneRIF Biological Term Annotations

Set type: biological term
Association: gene-biological term associations from literature-supported statements describing functions of genes
Measurement: association by literature curation

Genes (62):
ABCC1, ACTB, ACTN4, ADRB2, ARRB2, BCL10, BST2, CALCRL, CARD11, CBL, CD99, CDKN2A, CIT, CRP, CXCL16, CXCR4, DDR1, DEFB103B, DEFB4A, EEA1, EGFR, EGR1, EPS15, ERBB2, F2R,
F2RL1, FGFR2, G6PD, GGA1, GGA2, GGA3, HARS1, HGS, ID2, IL2RB, IL6, ITCH, MALT1, MDM2, MYO5A, NEDD4L, NFKB1, NFKBIA, PAX5, PELP1, PIKFYVE, PRDM1, SH3KBP1, SNX1, SNX12,
SNX3, STAM, STAT3, TNFRSF13B, TNFRSF17, TNFRSF8, TNFRSF9, TP53, TRAK1, TRIM3, TSG101, UCHL1
